Organism: Homo sapiens
Source: GenCC gene-disease validity submissions

Genes (5):
- EIF2B1 (eukaryotic translation initiation factor 2B subunit alpha): definitive (autosomal recessive, ClinGen) PMID:11835386 PMID:15776425; strong (autosomal recessive, Labcorp Genetics (formerly Invitae)) PMID:11835386 PMID:25843247; supportive (autosomal recessive, Orphanet) PMID:15136673 PMID:20301435
- EIF2B2 (eukaryotic translation initiation factor 2B subunit beta): strong (autosomal recessive, Labcorp Genetics (formerly Invitae)) PMID:11704758 PMID:12707859; supportive (autosomal recessive, Orphanet) PMID:15136673 PMID:20301435
- EIF2B3 (eukaryotic translation initiation factor 2B subunit gamma): strong (autosomal recessive, Labcorp Genetics (formerly Invitae)) PMID:11835386 PMID:21560189; supportive (autosomal recessive, Orphanet) PMID:15136673 PMID:20301435
- EIF2B4 (eukaryotic translation initiation factor 2B subunit delta): strong (autosomal recessive, Labcorp Genetics (formerly Invitae)) PMID:11835386 PMID:15776425; supportive (autosomal recessive, Orphanet) PMID:15136673 PMID:20301435
- EIF2B5 (eukaryotic translation initiation factor 2B subunit epsilon): strong (autosomal recessive, Labcorp Genetics (formerly Invitae)) PMID:11704758 PMID:15060152; supportive (autosomal recessive, Orphanet) PMID:15136673 PMID:20301435

Disease: leukoencephalopathy with vanishing white matter 1
Identifier: MONDO:0020507
